# Rasmussen encephalitis

Organism: Homo sapiens
Source: Enrichr library Rare Diseases AutoRIF Gene Lists
Set type: genes associated with a disease
Resource: https://amp.pharm.mssm.edu/geneshot/

Genes (106):
GALE MBP GAN AIF1 TLE5 CXCL9 CRP TLR2 CCL5 TLR4 CD19 CA3 MTOR ACR GFAP CA1 C6 KIT MOG PAM CD163 TAT STAR AQP4 LGI1
POR POLE TLR7 VIP NOS2 BCR IDE SARS1 ASL TPO CD68 CD4 ANG AGA CASP3 ACE RAN CXCL10 SRI REN CD14 CCL4 MYD88 TLR3 TSPO
IL6 HMGB1 CCL2 IL17C CNTNAP2 IRF3 PRNT APP PRKN HP CPE STAT3 CXCR3 HMOX1 CXCL13 CCR2 TREM2 PTGS2 MMP9 C5 KY IGLON5 TNF BAX ICAM1
MAL CASP1 ITGA4 C3 PALM TLR9 CCR5 STAT1 CXCL1 HLA-DRB1 MSC CX3CR1 CCL3 RHO ISG15 IL10 TG CD69 IL1B MIP MSN BDNF PML NLRP3 BAD
FOXP3 C2 CIC IRF7 PDCD1 MAPT
